abducens nucleus development
Sus scrofa, Gene Ontology annotations

The process whose specific outcome is the progression of the abducens nucleus over time, from its formation to the mature structure.

Identifier: GO:0021742
Parent terms: is a neural nucleus development; part of pons development
Aspect: biological process
Evidence codes: IEA electronic annotation

Genes annotated directly (1):
- ATF2 (activating transcription factor 2): involved in, IEA
